Disease: Familial isolated dilated cardiomyopathy
Species: Homo sapiens
Database: Orphanet rare diseases and associated genes
Description: A rare familial cardiomyopathy characterized by the dilation of left ventricle and progressively impairing of systolic ventricular function, in the absence of abnormal loading conditions or coronary artery disease sufficient to cause global systolic impairment. The disease may cause heart failure or arrhythmia. The disease is isolated when no additional atypical cardiac or extracardiac manifestations are present.
Identifier: ORPHA:154
Parent terms: is a Familial dilated cardiomyopathy; is a Qualitative or quantitative defects of dystrophin; is a Rare disorder potentially indicated for heart transplant

Associated genes (55):
- ABCC9 (ATP binding cassette subfamily C member 9): disease-causing germline mutation(s), PMID:15034580
- ACTC1 (actin alpha cardiac muscle 1): disease-causing germline mutation(s), PMID:9563954 PMID:20301486
- ACTN2 (actinin alpha 2): disease-causing germline mutation(s), PMID:14567970 PMID:25224718 PMID:20301486
- ANKRD1 (ankyrin repeat domain 1): disease-causing germline mutation(s), PMID:19525294 PMID:20301486
- BAG3 (BAG cochaperone 3): disease-causing germline mutation(s), PMID:21353195 PMID:20301486
- BAG5 (BAG cochaperone 5): disease-causing germline mutation(s) (loss of function), PMID:35044787
- C10orf71 (chromosome 10 open reading frame 71): disease-causing germline mutation(s), PMID:38950288
- CAP2 (cyclase associated actin cytoskeleton regulatory protein 2): disease-causing germline mutation(s), PMID:30518548
- CRYAB (crystallin alpha B): disease-causing germline mutation(s), PMID:16483541 PMID:16793013
- CSRP3 (cysteine and glycine rich protein 3): disease-causing germline mutation(s), PMID:14567970 PMID:20301486
- DES (desmin): disease-causing germline mutation(s), PMID:10430757 PMID:20301486
- DMD (dystrophin): disease-causing germline mutation(s), PMID:14567970 PMID:20301486
- DOLK (dolichol kinase): disease-causing germline mutation(s) (loss of function), PMID:22242004
- DSG2 (desmoglein 2): disease-causing germline mutation(s), PMID:18678517 PMID:20301486
- DSP (desmoplakin): disease-causing germline mutation(s), PMID:30993396
- FHL2 (four and a half LIM domains 2): disease-causing germline mutation(s), PMID:17416352
- FKTN (fukutin): disease-causing germline mutation(s), PMID:17036286
- FLNC (filamin C): disease-causing germline mutation(s), PMID:28008423
- GATAD1 (GATA zinc finger domain containing 1): disease-causing germline mutation(s), PMID:21965549
- GET3 (guided entry of tail-anchored proteins factor 3, ATPase): disease-causing germline mutation(s) (loss of function), PMID:31461301
- HAND2 (heart and neural crest derivatives expressed 2): disease-causing germline mutation(s) (loss of function), PMID:30217752
- JPH2 (junctophilin 2): disease-causing germline mutation(s), PMID:31227780
- LAMA4 (laminin subunit alpha 4): disease-causing germline mutation(s), PMID:17646580
- LDB3 (LIM domain binding 3): disease-causing germline mutation(s), PMID:14662268 PMID:14660611 PMID:20301486
- LMNA (lamin A/C): disease-causing germline mutation(s), PMID:24846508
- LMOD2 (leiomodin 2): disease-causing germline mutation(s), PMID:35082396
- MYBPC3 (myosin binding protein C3): disease-causing germline mutation(s), PMID:20215591 PMID:20301486
- MYH6 (myosin heavy chain 6): disease-causing germline mutation(s), PMID:15998695 PMID:20215591 PMID:20301486
- MYH7 (myosin heavy chain 7): disease-causing germline mutation(s), PMID:11106718 PMID:20301486
- MYPN (myopalladin): disease-causing germline mutation(s), PMID:18006477 PMID:22892539
- NEXN (nexilin F-actin binding protein): disease-causing germline mutation(s) (loss of function), PMID:19881492 PMID:20301486
- NRAP (nebulin related anchoring protein): disease-causing germline mutation(s), PMID:41033658
- PLN (phospholamban): disease-causing germline mutation(s), PMID:12610310 PMID:20301486
- PPCS (phosphopantothenoylcysteine synthetase): disease-causing germline mutation(s), PMID:29754768
- PRDM16 (PR/SET domain 16): disease-causing germline mutation(s), PMID:23768516
- PSEN1 (presenilin 1): disease-causing germline mutation(s), PMID:17186461 PMID:20301486
- PSEN2 (presenilin 2): disease-causing germline mutation(s), PMID:17186461 PMID:20301486
- RAF1 (Raf-1 proto-oncogene, serine/threonine kinase): disease-causing germline mutation(s), PMID:24777450
- RBM20 (RNA binding motif protein 20): disease-causing germline mutation(s), PMID:19712804 PMID:20301486
- RPL3L (ribosomal protein L3 like): disease-causing germline mutation(s), PMID:32514796
- SCN5A (sodium voltage-gated channel alpha subunit 5): disease-causing germline mutation(s) (gain of function), PMID:15466643 PMID:22766342 PMID:20301486
- SDHA (succinate dehydrogenase complex flavoprotein subunit A): disease-causing germline mutation(s), PMID:20551992
- SGCD (sarcoglycan delta): disease-causing germline mutation(s), PMID:10974018 PMID:20301486
- TAF1A (TATA-box binding protein associated factor, RNA polymerase I subunit A): disease-causing germline mutation(s), PMID:28472305
- TAFAZZIN (tafazzin, phospholipid-lysophospholipid transacylase): disease-causing germline mutation(s), PMID:7616547 PMID:9382096 PMID:20301486
- TCAP (titin-cap): disease-causing germline mutation(s), PMID:15582318 PMID:19412328 PMID:20301486
- TMPO (thymopoietin): disease-causing germline mutation(s), PMID:16247757 PMID:20301486
- TNNC1 (troponin C1, slow skeletal and cardiac type): disease-causing germline mutation(s), PMID:15542288 PMID:20301486
- TNNI3 (troponin I3, cardiac type): disease-causing germline mutation(s), PMID:15070570 PMID:19590045 PMID:20301486
- TNNT2 (troponin T2, cardiac type): disease-causing germline mutation(s), PMID:11684629 PMID:15542288 PMID:20301486
- TPM1 (tropomyosin 1): disease-causing germline mutation(s), PMID:11273725 PMID:20301486
- TTN (titin): disease-causing germline mutation(s), PMID:11788824 PMID:20301486
- TXNRD2 (thioredoxin reductase 2): disease-causing germline mutation(s) (loss of function), PMID:21247928
- VCL (vinculin): disease-causing germline mutation(s), PMID:11815424 PMID:20301486
- VEZF1 (vascular endothelial zinc finger 1): disease-causing germline mutation(s), PMID:36657711
